# Familial hyperparathyroidism

Organism: Homo sapiens
Source: DisGeNET, all sources
Class: Disease or Syndrome

Score 0.1 to 0.3 (1):
- MEN1 (menin 1)

Score below 0.1, mostly text-mined (6):
CDC73, CASR, AP2S1, CDKN1B, GNA11, RET

UMLS: C0271846
